Organism: Homo sapiens
Source: miEAA, NPInter mature

microRNAs (1):
- hsa-miR-324-3p

microRNA set: PAX3
